Disease: membranoproliferative glomerulonephritis
Species: Homo sapiens
Database: Rat Genome Database disease ontology annotations
Description: Chronic glomerulonephritis characterized histologically by proliferation of MESANGIAL CELLS, increase in the MESANGIAL EXTRACELLULAR MATRIX, and a thickening of the glomerular capillary walls. This may appear as a primary disorder or secondary to other diseases including infections and autoimmune disease SYSTEMIC LUPUS ERYTHEMATOSUS. Various subtypes are classified by their abnormal ultrastructures and immune deposits. Hypocomplementemia is a characteristic feature of all types of MPGN.
Identifier: DOID:2920
Synonyms: chronic glomerulonephritis, lobular; Dense Deposit Disease; Hypocomplementemic Glomerulonephritis; lobular glomerulonephritis; Membranoproliferative Glomerulonephritis, Type I; Mesangiocapillary Glomerulonephritis
Parent terms: is a immune system disease; is a Chronic Mesangial Proliferative Glomerulonephritis
Child terms with annotated genes: nephrotic syndrome type 7 (1); hypotrichosis-lymphedema-telangiectasia-renal defect syndrome (1); Glomerulonephritis with Isolated C3 Deposits and Factor H Deficiency (1); Glomerulopathy with Giant Fibrillar Deposits (3); C3 Glomerulopathy 3 (4)
Evidence codes: EXP inferred from experiment; IAGP association of genotype and phenotype; IDA direct assay; ISO sequence orthology; ISS sequence or structural similarity

Genes annotated directly (34):
- ALB (albumin): EXP from CTD PMID:1556257
- ANGPT2 (angiopoietin 2): ISO PMID:18272601
- C1QA (complement C1q A chain): EXP from CTD PMID:8840296
- C3 (complement C3): IAGP from ClinVar PMID:24029428; ISS from MouseDO
- CCL2 (C-C motif chemokine ligand 2): treatment, ISO PMID:10411686
- CCN2 (cellular communication network factor 2): ISO PMID:15172885
- CCR6 (C-C motif chemokine receptor 6): treatment, ISO PMID:23192593
- CDK2 (cyclin dependent kinase 2): ISO PMID:17893107
- CDKN1B (cyclin dependent kinase inhibitor 1B): ISO PMID:16787597
- CFB (complement factor B): IDA PMID:2329415; ISO PMID:12091909
- CFH (complement factor H): EXP from CTD PMID:14978182; IAGP from ClinVar; IAGP from ClinVar PMID:17018561; 6 more
- CFHR5 (complement factor H related 5): IAGP from ClinVar; IAGP from ClinVar PMID:22622361; IAGP from ClinVar PMID:25741868; 1 more
- CFI (complement factor I): IAGP from ClinVar; ISO PMID:18202746
- CXCR1 (C-X-C motif chemokine receptor 1): ISO PMID:23336303
- EDN1 (endothelin 1): ISO PMID:8569091 | treatment, ISO PMID:11601021
- EP300 (EP300 lysine acetyltransferase): treatment, ISO PMID:24344329
- F5 (coagulation factor V): ISO PMID:15172885
- FN1 (fibronectin 1): ISO PMID:10082755
- IL1B (interleukin 1 beta): ISO PMID:21871881
- MYOC (myocilin): ISO PMID:15610237
- PFN1 (profilin 1): ISO PMID:8651905
- PON1 (paraoxonase 1): EXP from CTD PMID:16175651
- PRF1 (perforin 1): ISO PMID:10886554
- SPARC (secreted protein acidic and cysteine rich): ISO PMID:8644857
- TGFBR2 (transforming growth factor beta receptor 2): ISO PMID:11703592
- TLR1 (toll like receptor 1): ISO PMID:18256364
- TLR2 (toll like receptor 2): ISO PMID:18256364
- TLR4 (toll like receptor 4): ISO PMID:18256364
- TLR5 (toll like receptor 5): ISO PMID:18256364
- TLR6 (toll like receptor 6): ISO PMID:18256364
- TLR7 (toll like receptor 7): ISO PMID:18256364
- TLR8 (toll like receptor 8): ISO PMID:18256364
- TLR9 (toll like receptor 9): ISO PMID:18256364
- TSLP (thymic stromal lymphopoietin): EXP from CTD PMID:17686814; ISS from MouseDO

Further genes annotated to more specific terms (4):
DGKE, INF2, FOXF1, SOX18
